Organism: Homo sapiens
Source: Probes & Drugs

Targets (5):
- HPGD (15-hydroxyprostaglandin dehydrogenase): biochemical pActivity 4.8
- KDM4E (lysine demethylase 4E): biochemical pActivity 4.55
- NPC1 (NPC intracellular cholesterol transporter 1): biochemical pActivity 5.4
- RAB9A (RAB9A, member RAS oncogene family): biochemical pActivity 5.8
- RORC (RAR related orphan receptor C): biochemical pActivity 6.6

Compound: PD233044
